# UPROSERTIB

Organism: Homo sapiens
Source: DGIdb

Targets (7):
- BRAF (B-Raf proto-oncogene, serine/threonine kinase): JAX-CKB
- AKT1 (AKT serine/threonine kinase 1): inhibitor; ChEMBL, GuideToPharmacology
- HRAS (HRas proto-oncogene, GTPase): JAX-CKB
- PIK3CA (phosphatidylinositol-4,5-bisphosphate 3-kinase catalytic subunit alpha): JAX-CKB
- AKT3 (AKT serine/threonine kinase 3): inhibitor; CGI, ChEMBL, GuideToPharmacology, TTD
- AKT2 (AKT serine/threonine kinase 2): inhibitor; ChEMBL, GuideToPharmacology
- PTEN (phosphatase and tensin homolog): JAX-CKB
